Organism: Homo sapiens
Source: ChEA3 tissue library, heart
Content: genes co-expressed with the factor in samples of this tissue

Co-expressed genes (300):
GMEB2, ABHD1, NACAD, KXD1, SLC25A38, ZNF584, SLC25A25, PTPN6, CCHCR1, RGL4, MOB2, SLAMF6, TTLL11, CACTIN, STX11, ALOX5AP, TESK2, PACC1, GP1BA, SPATA33, MED19, PRKCD, FPR2, OSM, STPG1,
C7orf25, ADAMTS7P3, ELMOD1, BSN, TRPV3, RP11-334L9.1, FAM227B, HOMER2, WNT4, ESPNL, AMER2, FAM186B, GPR88, MCHR1, HSPA8P5, BANK1, TAGAP, CALHM4, RPL23AP75, NMUR2, DRC1, DNALI1, WDR87, AC018442.1, FKBP1C,
RP11-578F21.4, MARK2P17, OR5M7P, RP11-359P18.7, OR2T3, RP11-146F11.3, CYP4F22, FAM170A, KRT8P37, GLRA4, KRT8P21, SYCN, KRT8P13, DBX1, SORCS2, GPR32, SLC25A1P1, MUCL1, HDGFL1, AC009120.8, KRT83, KRT8P34, VN1R64P, OR2T34, RP11-510M2.4,
OR10G9, GOLM2P1, FEN1P1, RP11-482L11.1, RP11-209D20.2, ZNF414, ZNF239, KRT8P42, KRT8P50, TRPM8, COL6A5, ZNF177, MIA2, SLC7A4, RP4-673D20.3, RP11-713H12.2, DAPK3, SLC10A6, HOXA11, SH2D4B, AGPAT3, NFKBID, ZNF350, TMEM218, RGSL1,
ZNF513, NWD1, RBP5, TTLL10, RPSAP52, SLC6A20, ADAMTS17, RTN4RL2, PTPRN2, SLC13A3, TLCD3B, OPRK1, CYP27C1, SLC35D4, WRNIP1, CHRNB2, SEC14L4, HTN1, CSK, FOXD1, SYK, SLC35E2A, DPY19L2P3, EPHB6, IDH3B,
SNX20, CTNNA2, QTRT2, RSKR, RPH3AL, DHRS2, RNF19B, ZNF596, F2, SLC14A2, PPP1R1B, KLHL29, LRAT, LBX2, NIF3L1, NPTXR, RSAD2, KBTBD6, CUX2, MRPS5, PABPC5, STK31, LEO1, TRAPPC4, SLC11A2,
NECTIN3, TRIM47, GLB1L3, EVC2, HERC2P9, SNW1, THSD1, ZNF112, ELFN1, MLLT3, CEP128, FIGNL2, NCR3LG1, WDFY4, MAPK13, APBA1, GRID2, SPAG16, CHST14, LRRC8C, ZMIZ2, BIN2, CFI, ZDHHC18, CLEC16A,
PLPP2, RIOX2, RIC3, CPT1C, SALL4P5, CYP4F29P, DIP2A, GTPBP1, APLF, EDC4, OLA1P3, SLC9A6, STAMBP, PANK2, MC1R, KEAP1, WDR72, TARBP2, RUBCN, HCLS1, TMEM200C, CDR2, TMUB1, TRAF4, KRT8P46,
PKD1P6, OSBP2, UVRAG, H4C1, SMAD7, NANOG, KAT7, MEN1, SCNM1, CIZ1, NAB2, KIF3C, RGS2, ZNF639, AFTPH, TPRG1L, RPGR, AC087499.5, INTS7, DHX38, FKBP1A, C5AR1, CYP17A1, CCDC82, STAG3L2,
DYNC2I1, IRX3, IFIT2, ERCC6, GTF2E2, FHOD1, ALG1L1P, EEF1E1, PXK, MYBL1, LGI4, SCYL1, BLOC1S1, CNPPD1, CIAO1, MYD88, ADGRA3, CRLF3, C15orf61, NFIL3, CC2D2A, NOL3, MTF1, NUP42, GABBR2,
PCGF1, PLCB2, SAMD9, WFDC1, WRAP53, RAB3D, ZBTB46, MARF1, FAIM2, CARD14, MGST1, FAR2P1, TBCK, RASEF, NUDT22, RP11-5P22.1, BCL9L, RARRES2, PPIAP25, MINK1, HSPA6, SNX14, SLC9A1, TRIM22, CALCOCO1,
NUP54, ADGRF1, CAT, DTNA, MR1, IKZF3, SCRN3, STAB2, XAF1, ROCK1P1, SLC9A8, KATNBL1, RASSF2, RAG2, TAP2, SLC6A9, STAT5B, GOLGA6L4, CAPN10, FEN1, RXRA, GCOM1, SCARA3, HSBP1, EPN1

Transcription factor: NFATC1 (nuclear factor of activated T cells 1)
